B cell homeostasis (GO:0001782)
Mus musculus, miEAA, GO Annotations indirect mature

microRNAs (99):
mmu-miR-34a-5p, mmu-miR-488-3p, mmu-miR-195a-5p, mmu-miR-1264-3p, mmu-miR-362-3p, mmu-miR-764-5p, mmu-miR-3106-5p, mmu-miR-15a-5p, mmu-miR-9-5p, mmu-miR-106b-5p, mmu-miR-297a-5p, mmu-miR-23a-3p, mmu-miR-541-5p, mmu-miR-24-3p, mmu-miR-3098-3p, mmu-miR-329-3p, mmu-miR-338-5p, mmu-miR-497a-5p, mmu-miR-26a-5p, mmu-miR-149-5p, mmu-miR-204-5p, mmu-miR-21a-5p, mmu-miR-467a-5p, mmu-miR-706, mmu-miR-466n-5p,
mmu-miR-210-3p, mmu-miR-181b-5p, mmu-miR-546, mmu-miR-344-3p, mmu-miR-5133, mmu-miR-501-3p, mmu-miR-425-5p, mmu-miR-344c-3p, mmu-miR-466k, mmu-miR-466h-5p, mmu-miR-27a-3p, mmu-miR-466i-5p, mmu-miR-106a-5p, mmu-let-7b-5p, mmu-miR-429-3p, mmu-miR-758-3p, mmu-miR-466p-5p, mmu-miR-466j, mmu-miR-1188-5p, mmu-miR-878-5p, mmu-miR-743b-3p, mmu-miR-29b-3p, mmu-miR-3068-5p, mmu-miR-3100-5p, mmu-miR-7b-5p,
mmu-miR-1927, mmu-miR-375-3p, mmu-miR-1904, mmu-miR-471-3p, mmu-miR-466m-5p, mmu-miR-500-3p, mmu-miR-181a-5p, mmu-miR-466d-5p, mmu-miR-30e-5p, mmu-miR-327, mmu-miR-466l-5p, mmu-miR-223-3p, mmu-miR-3475-3p, mmu-miR-3071-5p, mmu-miR-5101, mmu-miR-17-5p, mmu-miR-1192, mmu-miR-340-5p, mmu-miR-669m-5p, mmu-miR-495-3p, mmu-miR-449a-5p, mmu-miR-3105-3p, mmu-miR-323-3p, mmu-miR-324-3p, mmu-miR-146a-5p,
mmu-miR-450b-3p, mmu-miR-16-5p, mmu-miR-1941-5p, mmu-miR-20a-5p, mmu-miR-743a-3p, mmu-miR-466q, mmu-miR-466a-5p, mmu-miR-124-3p, mmu-miR-1187, mmu-miR-125b-5p, mmu-miR-654-3p, mmu-miR-3089-5p, mmu-miR-503-5p, mmu-miR-10a-5p, mmu-miR-93-5p, mmu-miR-421-3p, mmu-miR-466e-5p, mmu-miR-3108-5p, mmu-miR-27b-3p, mmu-miR-5108, mmu-miR-5114, mmu-miR-466i-3p, mmu-miR-3077-3p, mmu-miR-20b-5p
